GO term: chylomicron assembly
Species: Canis lupus familiaris
Database: Gene Ontology annotations
Description: The non-covalent aggregation and arrangement of proteins and lipids in the intestine to form a chylomicron.
Identifier: GO:0034378
Parent terms: is a plasma lipoprotein particle assembly
Aspect: biological process
Evidence codes: IEA electronic annotation

Genes annotated directly (1):
- LPCAT3 (lysophosphatidylcholine acyltransferase 3): involved in, IEA
